# GO0045744 negative regulation of g protein coupled receptor protein signaling pathway

Organism: Mus musculus
Source: miEAA, miRWalk GO mature

microRNAs (6):
mmu-miR-9-5p, mmu-miR-425-5p, mmu-miR-7b-5p, mmu-miR-124-3p, mmu-miR-34b-5p, mmu-miR-340-5p
